Structure: abdominal neuroblast NB5-2
Species: Drosophila melanogaster
Database: Alliance of Genome Resources curated wild-type expression
Description: Any neuroblast NB5-2 (FBbt:00001376) that is part of some abdominal segment (FBbt:00000021).
Identifier: FBbt:00003610
Synonyms: A1-A8 neuroblast 6; A1-A8 neuroblast NB5-2; abdominal neuroblast 6; abdominal neuroblast NB5-2; abdominal ventro-medial neuroblast; neuroblast 6 of abdominal segment
Parent terms: is a neuroblast NB5-2; is a abdominal neuroblast

Genes expressed here (3):
- dpn (deadpan): (first instar larval stage, immunohistochemistry) PMID:23633511
- gsb (gooseberry): (first instar larval stage, in situ reporter) PMID:23633511
- gsb-n (gooseberry-neuro): (first instar larval stage, in situ reporter) PMID:23633511
